Familial thrombocytosis ORPHA:71493
Homo sapiens, Enrichr library Orphanet Augmented 2021

Set type: genes associated with a disease
Resource: http://www.orphadata.org/

Genes (103):
- ACRBP (acrosin binding protein)
- AIF1 (allograft inflammatory factor 1)
- AKAP19 (A-kinase anchoring protein 19)
- ALAS2 (5'-aminolevulinate synthase 2)
- AQP10 (aquaporin 10)
- ARG1 (arginase 1)
- ASGR2 (asialoglycoprotein receptor 2)
- ATP8B4 (ATPase phospholipid transporting 8B4 (putative))
- BTK (Bruton tyrosine kinase)
- C11orf21 (chromosome 11 open reading frame 21)
- CA1 (carbonic anhydrase 1)
- CABP5 (calcium binding protein 5)
- CAVIN2 (caveolae associated protein 2)
- CD163 (CD163 molecule)
- CD36 (CD36 molecule (CD36 blood group))
- CETP (cholesteryl ester transfer protein)
- CHRNA2 (cholinergic receptor nicotinic alpha 2 subunit)
- CLEC12A (C-type lectin domain family 12 member A)
- CLEC1B (C-type lectin domain family 1 member B)
- CMTM5 (CKLF like MARVEL transmembrane domain containing 5)
- CR1 (complement C3b/C4b receptor 1 (Knops blood group))
- CSF3R (colony stimulating factor 3 receptor)
- CX3CR1 (C-X3-C motif chemokine receptor 1)
- CXCR2P1 (C-X-C motif chemokine receptor 2 pseudogene 1)
- CYBB (cytochrome b-245 beta chain)
- DDX11L10 (DEAD/H-box helicase 11 like 10 (pseudogene))
- DYTN (dystrotelin)
- EPB42 (erythrocyte membrane protein band 4.2)
- F13A1 (coagulation factor XIII A chain)
- F5 (coagulation factor V)
- FAXDC2 (fatty acid hydroxylase domain containing 2)
- FCGR2A (Fc gamma receptor IIa)
- FCGR3A (Fc gamma receptor IIIa)
- FGL2 (fibrinogen like 2)
- FMO5 (flavin containing dimethylaniline monoxygenase 5)
- GAPT (GRB2 binding adaptor protein, transmembrane)
- GATA1 (GATA binding protein 1)
- GGTA1P
- GLYATL1P1 (glycine-N-acyltransferase like 1 pseudogene 1)
- GP1BA (glycoprotein Ib platelet subunit alpha)
- GP6 (glycoprotein VI platelet)
- GP9 (glycoprotein IX platelet)
- GSTA6P (glutathione S-transferase alpha 6, pseudogene)
- GYPA (glycophorin A (MNS blood group))
- GYPB (glycophorin B (MNS blood group))
- HBA1 (hemoglobin subunit alpha 1)
- HBA2 (hemoglobin subunit alpha 2)
- HBB (hemoglobin subunit beta)
- HEMGN (hemogen)
- HK3 (hexokinase 3)
- HP (haptoglobin)
- ITGA2B (integrin subunit alpha 2b)
- ITGAM (integrin subunit alpha M)
- JAK2 (Janus kinase 2)
- KAT2B (lysine acetyltransferase 2B)
- KIF28P (kinesin family member 28, pseudogene)
- LILRA1 (leukocyte immunoglobulin like receptor A1)
- LIPC (lipase C, hepatic type)
- LOXHD1 (lipoxygenase homology PLAT domains 1)
- LY6G6E (lymphocyte antigen 6 family member G6E (pseudogene))
- LY6G6F (lymphocyte antigen 6 family member G6F)
- LYZ (lysozyme)
- MMRN1 (multimerin 1)
- MNDA (myeloid cell nuclear differentiation antigen)
- MORC1 (MORC family CW-type zinc finger 1)
- MPEG1 (macrophage expressed 1)
- MPIG6B (megakaryocyte and platelet inhibitory receptor G6b)
- MPL (MPL proto-oncogene, thrombopoietin receptor)
- MS4A6A (membrane spanning 4-domains A6A)
- MYOM1 (myomesin 1)
- NAT8B (N-acetyltransferase 8B (putative, gene/pseudogene))
- NCOA1 (nuclear receptor coactivator 1)
- NCOA2 (nuclear receptor coactivator 2)
- NCOA4 (nuclear receptor coactivator 4)
- P2RX1 (purinergic receptor P2X 1)
- P2RY12 (purinergic receptor P2Y12)
- P2RY13 (purinergic receptor P2Y13)
- PECAM1 (platelet and endothelial cell adhesion molecule 1)
- PF4 (platelet factor 4)
- PF4V1 (platelet factor 4 variant 1)
- PKD1L3 (polycystin 1 like 3, transient receptor potential channel interacting)
- PKHD1L1 (PKHD1 like 1)
- PPBP (pro-platelet basic protein)
- PPBPP2 (pro-platelet basic protein pseudogene 2)
- PTP4A2P2 (PTP4A2 pseudogene 2)
- PZP (PZP alpha-2-macroglobulin like)
- RGS18 (regulator of G protein signaling 18)
- SCGB1C1 (secretoglobin family 1C member 1)
- SCGB1C2 (secretoglobin family 1C member 2)
- SELP (selectin P)
- SLFN14 (schlafen family member 14)
- SPI1 (Spi-1 proto-oncogene)
- SPTA1 (spectrin alpha, erythrocytic 1)
- STAB1 (stabilin 1)
- SUCNR1 (succinate receptor 1)
- TAL1 (TAL bHLH transcription factor 1, erythroid differentiation factor)
- THPO (thrombopoietin)
- TREML1 (triggering receptor expressed on myeloid cells like 1)
- TRIM10 (tripartite motif containing 10)
- TRPC2 (transient receptor potential cation channel subfamily C member 2 (pseudogene))
- TUBB1 (tubulin beta 1 class VI)
- TYROBP (transmembrane immune signaling adaptor TYROBP)
- ZBTB16 (zinc finger and BTB domain containing 16)
